GO term: platelet activation
Species: Bos taurus
Database: Gene Ontology annotations
Description: A series of progressive, overlapping events triggered by exposure of the platelets to subendothelial tissue. These events include shape change, adhesiveness, aggregation, and release reactions. When carried through to completion, these events lead to the formation of a stable hemostatic plug.
Identifier: GO:0030168
Synonyms: blood coagulation, platelet activation
Parent terms: is a cell activation; part of blood coagulation
Child terms with annotated genes: platelet aggregation (14)
Aspect: biological process
Evidence codes: IBA biological aspect of ancestor; IEA electronic annotation; ISS sequence or structural similarity

Genes annotated directly (8):
- CD40LG (CD40 ligand): involved in, IEA; ISS
- F2 (coagulation factor II, thrombin): involved in, IBA
- F2R (coagulation factor II thrombin receptor): involved in, ISS; IEA
- HRG (histidine rich glycoprotein): involved in, IEA; ISS
- PF4 (platelet factor 4): involved in, ISS
- PPIA (peptidylprolyl isomerase A): involved in, ISS
- TREML1 (triggering receptor expressed on myeloid cells like 1): involved in, IBA; IEA
- VWF (von Willebrand factor): involved in, IEA; ISS

Genes annotated directly: involved in, IEA (10):
ITPR3, BLOC1S3, F2RL3, FGB, ADRA2B, P2RY1, ADRA2A, FGG, FGA, ADRA2C

Further genes annotated to more specific terms (10):
- SLC6A4 (solute carrier family 6 member 4)
- ENTPD1 (ectonucleoside triphosphate diphosphohydrolase 1)
- STXBP3 (syntaxin binding protein 3)
- GATA1 (GATA binding protein 1)
- UBASH3B (ubiquitin associated and SH3 domain containing B)
- TYRO3 (TYRO3 protein tyrosine kinase)
- PLEK (pleckstrin)
- FERMT3 (FERM domain containing kindlin 3)
- ITGB3 (integrin subunit beta 3)
- TUBB1 (tubulin beta 1 class VI)
